Organism: Homo sapiens
Source: miEAA, NPInter precursor

microRNAs (1):
- hsa-mir-421

microRNA set: EIF4ENIF1
